Set: 16230383-Table2
Species: Homo sapiens
Database: Harmonizome dataset GeneSigDB Published Gene Signatures
Study: PMID:16230383
Link: http://genesigdb.org/genesigdb/signaturedetail.jsp?signatureId=16230383-Table2
Set type: PubMedID
Association: gene-PubMedID associations by PubMedID of publication reporting gene signature
Measurement: association by data aggregation

Genes (7):
FGFR3, FGFR4, FLT1, JAK1, KIT, PDGFRA, PDGFRB
